regulation of neurotransmitter secretion
Xenopus tropicalis, Gene Ontology annotations

Any process that modulates the frequency, rate or extent of the regulated release of a neurotransmitter from a cell.

Identifier: GO:0046928
Parent terms: is a modulation of chemical synaptic transmission; is a regulation of neurotransmitter transport; is a regulation of secretion by cell
Regulates: regulates neurotransmitter secretion
Child terms with annotated genes: positive regulation of neurotransmitter secretion (1); regulation of glutamate secretion, neurotransmission (1); regulation of synaptic vesicle exocytosis (15)
Aspect: biological process
Evidence codes: IBA biological aspect of ancestor; ISS sequence or structural similarity

Genes annotated directly (1):
- fmr1 (fragile X messenger ribonucleoprotein 1): acts upstream of or within, ISS

Genes annotated directly: involved in, IBA (4):
- cask (calcium/calmodulin-dependent serine protein kinase (MAGUK family))
- hcrt (hypocretin (orexin) neuropeptide precursor)
- mctp1 (multiple C2 domains, transmembrane 1)
- mctp2 (multiple C2 domains, transmembrane 2)

Further genes annotated to more specific terms (16):
baiap3, dtnbp1, LOC100497338, rap1a, rap1b, rims1, rims2, rims3, slc38a2, sv2b, sv2c, syt1, syt13, syt2, syt5, syt8
